Organism: Homo sapiens
Source: ChEA3 tissue library, innate immunity
Content: genes co-expressed with the factor in samples of this tissue

Co-expressed genes (300):
TSEN2, RP11-381O7.3, C11orf65, SMG1P5, MYO1H, XIRP2, CCDC190, KRT18P5, RP11-30L15.4, ADAM1A, RP11-449H3.1, RP11-346C16.6, CSN1S2AP, COX7BP2, FGFR3P5, RP11-208G20.3, LARP7P4, RP11-552J9.14, PRELID1P3, RP11-508N12.3, LY6G6F, MRPS21P2, RP11-344N17.13, OR2G3, RP5-1003J2.4,
OR4A46P, RP11-44K6.5, MRGPRE, RP11-15E1.6, RP11-57A24.2, RP11-578F21.3, SEPTIN7P6, FP325317.1, RP11-621H8.1, MKRN6P, BOLA2P3, CTC-412M14.5, RP11-347C12.12, CNN2P2, RPL7P29, MTND1P35, RP11-57G10.1, AC093166.1, CCR9, RPL23AP11, ANKRD55, RPL7P52, RPL6P7, ZNF613, AAAS,
OCM, RP11-59O2.1, PMPCAP1, RPL7P31, RP1-179N16.3, FAM221B, RP11-927P21.12, PDLIM1P1, ZNF541, CTD-2245F17.3, RP11-21G15.1, TSTD3P, RP11-457K10.2, DUX4L34, ZNF433, RS1, RPS17P13, DCLRE1CP1, RP11-494K3.2, NIP7P3, ZNF564, PCDHB19P, RP11-527L4.9, RP11-164H5.1, RP11-501C14.7,
TPO, GUSBP4, RP11-619A10.1, AKR1B1P7, RP11-467L19.8, AC105402.3, RP11-252A24.2, DSCR8, WDR73, ATP5PBP1, RP11-574E24.3, CHRNB4, PMS2P6, HLA-DQB2, ZNF814, RPL35AP32, OTUD6A, FTLP14, ZNF195, RP1-296G17.3, RP4-814D15.2, SAP18P3, YIPF7, TMEM156, RP11-5N19.3,
LDAH, SEPTIN14, LIAS, SMIM18, RP11-403F21.4, SLC60A2, SPMIP8, LGALS4, FUNDC2P4, RPS23P6, G6PC1, GSTA9P, RP11-972K6.1, ZNF346, TRMT13, RP11-313M3.1, ZP2, TNRC18P3, NIFKP3, RP11-126F18.2, ZNF37A, PIK3R6, DHODH, ADAMTS13, KATNBL1P6,
SIM2, RP11-270M14.1, RP11-236F9.2, GPR174, AC073464.7, FAR2P1, ALPP, CLPB, SCAND2P, ANKRD20A1, SAMD3, HSD17B13, GTF2IP11, RPL12P16, PCDHA9, RP11-208G20.2, ZNF587, GBA1LP, RPL23AP32, CCDC162P, S100B, RP5-961K14.2, RP11-369K16.1, GPR82, RDH8,
PDZD9, NUP210L, ZNF586, CA6, TASP1, SOD1P3, LGALS9C, PLA2G4E, INPP5B, TESMIN, RBM41, ABHD6, OR4A14P, PEX3, ZNF175, AC254944.1, ZNF252P, RP11-170M17.2, RP11-382D8.5, KRT18P59, STAB2, ANKRD20A2P, CAMKMT, WFDC8, RCC2P7,
C12orf60, RDM1, AC138649.1, CGA, AK9, LETMD1, SYT12, SMPDL3B, RPS2P28, ZNF486, NBR2, IZUMO1, CCR6, NDRG2, RRH, ZSCAN2, POTEH, TTLL9, MTO1, FCF1P2, CLDN19, DAND5, ST6GALNAC1, KRT18P57, C19orf33,
CENPC, BTF3P5, EIF5AP2, TIGD2, SPRYD7, AP006285.1, AP006285.2, PTPRQ, CYP4F29P, IVD, NOX5, ZNF540, VN1R2, INPP4B, VAMP1, ZNF417, HNF1A, MLANA, LDHAP2, LTB, CTD-2026D20.3, KCNRG, ZNF492, OSGEP, RP11-216N14.7,
RP11-266I3.1, ZNF429, AC005281.1, HYAL4, RP11-637O19.3, ZNF284, ZNF716, GABPB2, POLR2J3, ZNF562, MLYCD, RP11-228M15.1, NUP42, RP11-407P15.1, ZNF345, SULT6B1, EFCAB5, RNF6, ZNF705A, ATP5MC2P3, STKLD1, HNF4G, HNRNPA1P71, PGBD2, PSORS1C1,
PCDHB13, C4orf36, RP11-390M11.1, ANKRD62, ASCL4, BMS1P1, LRTM3, RP1-27O5.3, RPL32P3, H4C16, ZBTB3, STMND1, POLR2J2, MCCC1, GINS3, RP11-646I6.3, LRRC57, MPV17L, CLDN16, ZNF850, RP11-259P15.4, MISO1, ZNF7, SLC14A2, ZNF37BP,
POU5F1B, RP11-10O17.1, FRMPD2, TYRO3P, GTPBP10, CLRN1, ECD, ASZ1, CCDC18, STAG3L2, RP11-553N16.1, PRR19, TTLL10, ATE1, NOS1, ZFP82, LGR6, DLEU1, SIRT5, RP11-392E22.5, AC243687.1, ASPA, ZNF557, RPUSD2, AP005901.1

Transcription factor: ZNF234 (zinc finger protein 234)
